# molybdopterin cofactor metabolic process

Organism: Gallus gallus
Source: Gene Ontology annotations
Aspect: biological process
Evidence codes: IBA biological aspect of ancestor; IEA electronic annotation

The chemical reactions and pathways involving the molybdopterin cofactor (Moco), essential for the catalytic activity of some enzymes, e.g. sulfite oxidase, xanthine dehydrogenase, and aldehyde oxidase. The cofactor consists of a mononuclear molybdenum (Mo-molybdopterin) or tungsten ion (W-molybdopterin) coordinated by one or two molybdopterin ligands.

Genes annotated directly (1):
- MOCOS (molybdenum cofactor sulfurase): involved in, IBA; IEA

Further genes annotated to more specific terms (4):
MOCS2 MOCS1 MOCS3 GPHN

Identifier: GO:0043545
Synonyms: Moco metabolic process; Moco metabolism; molybdopterin cofactor metabolism
Parent terms: is a organophosphate metabolic process; is a prosthetic group metabolic process
Child terms with annotated genes: Mo-molybdopterin cofactor metabolic process (5); molybdopterin cofactor biosynthetic process (5)
